Organism: Homo sapiens
Source: Enrichr library Jensen DISEASES
Set type: genes associated with a disease
Resource: http://diseases.jensenlab.org/

Genes (33):
- HOXD13 (homeobox D13)
- PITX1 (paired like homeodomain 1)
- NACA2 (nascent polypeptide associated complex subunit alpha 2)
- TNNT3 (troponin T3, fast skeletal type)
- CHST8 (carbohydrate sulfotransferase 8)
- MYH4 (myosin heavy chain 4)
- ARFIP2 (ARF interacting protein 2)
- ZNF664 (zinc finger protein 664)
- HOXD10 (homeobox D10)
- CHST3 (carbohydrate sulfotransferase 3)
- TPM2 (tropomyosin 2)
- COL9A2 (collagen type IX alpha 2 chain)
- ZFYVE27 (zinc finger FYVE-type containing 27)
- MYH3 (myosin heavy chain 3)
- TBX4 (T-box transcription factor 4)
- HOXC11 (homeobox C11)
- FLNB (filamin B)
- GLI3 (GLI family zinc finger 3)
- AKR1C1 (aldo-keto reductase family 1 member C1)
- RBM10 (RNA binding motif protein 10)
- TNNI2 (troponin I2, fast skeletal type)
- COL3A1 (collagen type III alpha 1 chain)
- CHST14 (carbohydrate sulfotransferase 14)
- TNNC2 (troponin C2, fast skeletal type)
- SCARF2 (scavenger receptor class F member 2)
- UROD (uroporphyrinogen decarboxylase)
- VIPAS39 (VPS33B interacting protein, apical-basolateral polarity regulator, spe-39 homolog)
- COL9A1 (collagen type IX alpha 1 chain)
- SLC26A2 (solute carrier family 26 member 2)
- HOXC12 (homeobox C12)
- HOXD12 (homeobox D12)
- MED25 (mediator complex subunit 25)
- SATB2 (SATB homeobox 2)

Set: Clubfoot
